Lennox-Gastaut syndrome
Xenopus tropicalis, Alliance of Genome Resources disease annotations

A childhood electroclinical syndrome that is characterized by frequent seizures and intellectual disability that present in early childhood.

Identifier: DOID:0050561
Synonyms: childhood epileptic encephalopathy with diffuse slow spikes and waves; epileptic encephalopathy, Lennox-Gastaut type; Lennox-Gastaut syndromes; Lennox syndrome; macrocephaly and epileptic encephalopathy
Parent terms: is a childhood electroclinical syndrome
Evidence codes: IEA electronic annotation

Associated genes (2):
- dgkd (diacylglycerol kinase delta): implicated via orthology, IEA based on Dgkd (Mmu)
- gabrb3 (gamma-aminobutyric acid (GABA) A receptor, beta 3): implicated via orthology, IEA based on Gabrb3 (Mmu)
